Organism: Homo sapiens
Source: GTRD 20.06 (part 3 of 13)
Method: at least one ChIP-seq meta-cluster of the factor in the promoter, -1000 to +100 bp from the transcription start site

Bound genes, continued:
BRD7P5 BRD8 BRD9 BRD9P1 BRDT BRDTP1 BRF1 BRF2 BRI3 BRI3BP BRI3BPP1 BRICD5 BRINP1 BRINP2 BRINP3 BRINP3-DT BRIP1 BRIX1 BRK1 BRME1 BRMS1 BRMS1L BROX BRPF1 BRPF3
BRSK1 BRSK2 BRWD1 BRWD1P3 BRWD3 BSCL2 BSDC1 BSG BSN BSN-DT BSND BSPRY BST1 BST2 BSX BTAF1 BTBD1 BTBD10 BTBD10P1 BTBD16 BTBD17 BTBD18 BTBD19 BTBD2 BTBD3
BTBD3-AS1 BTBD6 BTBD7 BTBD7P2 BTBD8 BTBD9 BTBD9-AS1 BTC BTD BTF3 BTF3L4 BTF3P14 BTF3P6 BTG1 BTG2 BTG2-DT BTG3 BTG3-AS1 BTG4 BTK BTLA BTN2A1 BTN2A2 BTN2A3P BTN3A1
BTN3A2 BTN3A3 BTNL12P BTNL3 BTNL8 BTNL9 BTRC BUB1 BUB1B BUB3 BUD13 BUD13-DT BUD23 BUD31 BX005266.1 BX072579.1 BX072579.2 BX119904.2 BX255925.1 BX284656.1 BX284656.2 BX284668.6 BX322234.2 BX322557.1 BX322559.1
BX323046.1 BX470209.1 BX470209.2 BX539320.1 BX640514.1 BX649601.1 BX890604.1 BYSL BZW1 BZW1-AS1 BZW2 C10orf105 C10orf143 C10orf53 C10orf55 C10orf62 C10orf67 C10orf67-AS1 C10orf71 C10orf88 C10orf88B C10orf90 C10orf95 C10orf95-AS1 C11orf16
C11orf21 C11orf24 C11orf42 C11orf52 C11orf58 C11orf65 C11orf68 C11orf71 C11orf86 C11orf87 C11orf91 C11orf96 C11orf98 C11orf98P3 C12orf42 C12orf42-AS1 C12orf43 C12orf56 C12orf57 C12orf60 C12orf74 C12orf75 C12orf75-AS1 C12orf76 C13orf42
C13orf46 C14orf119 C14orf132 C14orf180 C14orf39 C14orf93 C15orf32 C15orf40 C15orf61 C15orf62 C16orf46 C16orf54 C16orf78 C16orf82 C16orf86 C16orf89 C16orf95 C16orf95-DT C16orf96 C17orf100 C17orf107 C17orf113 C17orf114 C17orf58 C17orf67
C17orf75 C18orf32 C18orf54 C18orf63 C19orf12 C19orf18 C19orf25 C19orf33 C19orf38 C19orf44 C19orf47 C19orf48P C19orf53 C19orf67 C19orf73 C19orf81 C19orf84 C19orf85 C1D C1GALT1 C1GALT1C1 C1GALT1C1L C1GALT1P3 C1orf105 C1orf115
C1orf116 C1orf122 C1orf141 C1orf159 C1orf162 C1orf167 C1orf167-AS1 C1orf174 C1orf185 C1orf198 C1orf21 C1orf21-DT C1orf210 C1orf216 C1orf220 C1orf226 C1orf232 C1orf35 C1orf50 C1orf52 C1orf53 C1orf54 C1orf56 C1orf74 C1orf87
C1orf94 C1QA C1QB C1QBP C1QC C1QL1 C1QL1P1 C1QL2 C1QL3 C1QL4 C1QTNF1 C1QTNF1-AS1 C1QTNF12 C1QTNF2 C1QTNF3 C1QTNF3-AMACR C1QTNF5 C1QTNF6 C1QTNF7-AS1 C1QTNF8 C1QTNF9 C1QTNF9B C1R C1RL C1RL-AS1
C1S C2 C2-AS1 C20orf141 C20orf144 C20orf203 C20orf204 C20orf96 C21orf58 C21orf91 C21orf91-OT1 C22orf15 C22orf23 C22orf39 C22orf46P C2CD2 C2CD2L C2CD3 C2CD4A C2CD4B C2CD4C C2CD4D C2CD5 C2orf15 C2orf42
C2orf48 C2orf66 C2orf68 C2orf69 C2orf69P1 C2orf69P4 C2orf72 C2orf76 C2orf78 C2orf80 C2orf92 C3 C3AR1 C3orf18 C3orf22 C3orf36 C3orf38 C3orf49 C3orf52 C3orf62 C3orf70 C3orf80 C3orf85 C3orf86P C3P1
C4A C4BPA C4BPB C4orf33 C4orf36 C4orf46 C4orf50 C4orf51 C4orf54 C5 C5AR1 C5AR2 C5orf15 C5orf22 C5orf24 C5orf34 C5orf46 C5orf47 C5orf52 C5orf58 C5orf63 C6orf118 C6orf120 C6orf132 C6orf136
C6orf141 C6orf163 C6orf47 C6orf52 C6orf58 C6orf62 C6orf89 C7 C7orf25 C7orf57 C8B C8G C8orf33 C8orf34 C8orf34-AS1 C8orf44 C8orf48 C8orf58 C8orf74 C8orf76 C8orf82 C8orf88 C8orf90 C9 C9orf152
C9orf153 C9orf163 C9orf40 C9orf43 C9orf47 C9orf50 C9orf57 C9orf72 C9orf78 C9orf78P2 C9orf85 CA1 CA10 CA11 CA12 CA13 CA14 CA2 CA3 CA4 CA5A CA5B CA5BP1 CA6 CA8
CA9 CAAP1 CAB39 CAB39L CABCOCO1 CABIN1 CABLES1 CABLES2 CABP1 CABP1-DT CABP2 CABP4 CABP7 CABP7-DT CABYR CACFD1 CACHD1 CACNA1A CACNA1B CACNA1B-AS2 CACNA1C-AS4 CACNA1D CACNA1E CACNA1G CACNA1G-AS1
CACNA1H CACNA1I CACNA1S CACNA2D1 CACNA2D2 CACNA2D3 CACNA2D3-AS1 CACNA2D4 CACNB1 CACNB2 CACNB3 CACNB4 CACNG1 CACNG2 CACNG4 CACNG5 CACNG6 CACNG7 CACNG8 CACTIN CACTIN-AS1 CACUL1 CACYBP CAD CADM1
CADM2 CADM3 CADM4 CADPS CADPS2 CAGE1 CALB1 CALB2 CALCA CALCB CALCOCO1 CALCOCO2 CALCR CALCRL CALD1 CALHM1 CALHM2 CALHM3 CALHM5 CALHM6 CALM1 CALM1P1 CALM2 CALM3 CALML4
CALML5 CALML6 CALN1 CALR CALR3 CALU CALY CAMK1 CAMK1D CAMK1G CAMK2A CAMK2B CAMK2D CAMK2G CAMK2N1 CAMK2N2 CAMK4 CAMKK1 CAMKK2 CAMKMT CAMKV CAMLG CAMP CAMSAP1 CAMSAP2
CAMSAP3 CAMTA1 CAMTA2 CAND1 CAND2 CANT1 CANX CAP1 CAP1P2 CAP2 CAP2P1 CAPG CAPN1 CAPN1-AS1 CAPN10 CAPN10-DT CAPN11 CAPN12 CAPN13 CAPN14 CAPN15 CAPN2 CAPN3 CAPN5 CAPN7
CAPN8 CAPNS1 CAPRIN1 CAPRIN2 CAPS CAPS2 CAPZA1 CAPZA2 CAPZB CARD10 CARD11 CARD14 CARD16 CARD19 CARD6 CARD8 CARD8-AS1 CARD9 CARF CARHSP1 CARHSP1-DT CARM1 CARMIL1 CARMIL2 CARMIL3
CARNMT1 CARNS1 CARS1 CARS1P2 CARS2 CARTPT CASC11 CASC16 CASC18 CASC2 CASC20 CASC3 CASC8 CASC9 CASD1 CASK CASKIN1 CASKIN2 CASP1 CASP10 CASP1P2 CASP2 CASP3 CASP4 CASP6
CASP7 CASP8 CASP8AP2 CASP9 CASQ1 CASR CASS4 CAST CASTOR1 CASTOR3P CASZ1 CAT CATIP CATIP-AS1 CATIP-AS2 CATSPER1 CATSPER2 CATSPER2P1 CATSPER2P2 CATSPER4 CATSPERB CATSPERD CATSPERE CATSPERG CATSPERH
CATSPERQ CATSPERT CATSPERZ CAV1 CAV2 CAV2-DT CAV3 CAVIN2 CAVIN3 CBARP CBFA2T2 CBFA2T3 CBFB CBL CBLB CBLC CBLIF CBLL1 CBLL1-AS1 CBLL2 CBLN1 CBLN2 CBLN3 CBLN4 CBR1
CBR3-AS1 CBR4 CBS CBX1 CBX2 CBX3 CBX3P2 CBX4 CBX5 CBX6 CBX7 CBX8 CBY1 CBY2 CBY3 CC2D1A CC2D1B CC2D2A CC2D2B CCAR1 CCAR2 CCAT2 CCBE1 CCDC102A CCDC102B
CCDC106 CCDC107 CCDC110 CCDC112 CCDC116 CCDC117 CCDC12 CCDC120 CCDC121 CCDC122 CCDC124 CCDC125 CCDC126 CCDC127 CCDC13 CCDC13-AS1 CCDC13-AS2 CCDC134 CCDC136 CCDC137 CCDC137P1 CCDC137P2 CCDC138 CCDC14 CCDC140
CCDC141 CCDC142 CCDC144CP CCDC144NL CCDC146 CCDC148 CCDC149 CCDC15 CCDC150 CCDC152 CCDC154 CCDC157 CCDC159 CCDC160 CCDC162P CCDC163 CCDC166 CCDC167 CCDC169 CCDC169-SOHLH2 CCDC17 CCDC170 CCDC171 CCDC174 CCDC175
CCDC177 CCDC178 CCDC179 CCDC18 CCDC180 CCDC181 CCDC182 CCDC183 CCDC183-AS1 CCDC184 CCDC185 CCDC186 CCDC187 CCDC188 CCDC190 CCDC191 CCDC192 CCDC194 CCDC196 CCDC22 CCDC24 CCDC25 CCDC27 CCDC28A CCDC28A-AS1
CCDC28B CCDC3 CCDC30 CCDC32 CCDC33 CCDC34 CCDC38 CCDC39-AS1 CCDC40 CCDC42 CCDC43 CCDC47 CCDC50 CCDC51 CCDC57 CCDC59 CCDC6 CCDC60 CCDC61 CCDC62 CCDC63 CCDC66 CCDC68 CCDC69 CCDC7
CCDC70 CCDC71 CCDC71L CCDC73 CCDC74A CCDC74B CCDC74BP1 CCDC77 CCDC78 CCDC8 CCDC80 CCDC81 CCDC82 CCDC83 CCDC85A CCDC85B CCDC85C CCDC86 CCDC86-AS1 CCDC86P2 CCDC87 CCDC88A CCDC88B CCDC88C CCDC88C-DT
CCDC9 CCDC90B CCDC91 CCDC92 CCDC92B CCDC93 CCDC97 CCDC9B CCER1 CCER2 CCHCR1 CCK CCKBR CCL1 CCL11 CCL14 CCL16 CCL17 CCL18 CCL19 CCL2 CCL20 CCL22 CCL23 CCL24
CCL25 CCL26 CCL27 CCL28 CCL3 CCL3-AS1 CCL3L3 CCL4 CCL4L2 CCL5 CCM2 CCM2L CCN1 CCN2 CCN3 CCN4 CCN5 CCN6 CCNA1 CCNA2 CCNB1 CCNB1IP1 CCNB2 CCNB3 CCNC
CCND1 CCND2 CCND2-AS1 CCND3 CCNDBP1 CCNE1 CCNE2 CCNF CCNG1 CCNG2 CCNH CCNI CCNI2 CCNJ CCNJL CCNK CCNL1 CCNL2 CCNO CCNO-DT CCNP CCNQ CCNT1 CCNT2 CCNY
CCNYL1 CCNYL2 CCNYL6 CCNYL7 CCP110 CCPG1 CCR1 CCR10 CCR12P CCR2 CCR3 CCR4 CCR5 CCR5AS CCR6 CCR7 CCR8 CCR9 CCRL2 CCS CCSAP CCSER1 CCSER2 CCT2 CCT3
CCT4 CCT4P2 CCT5 CCT5P2 CCT6A CCT6B CCT6P1 CCT6P2 CCT6P3 CCT7 CCT8 CCZ1 CCZ1B CCZ1P1 CD101 CD101-AS1 CD109 CD109-AS1 CD151 CD160 CD163 CD163L1 CD164 CD164L2 CD177
CD180 CD19 CD1B CD1C CD1D CD1E CD2 CD200 CD200R1 CD200R1L CD209 CD22 CD226 CD24 CD244 CD247 CD248 CD24P5 CD27 CD27-AS1 CD274 CD276 CD28 CD2AP CD2BP2
CD300A CD300C CD300LB CD300LD CD300LF CD300LG CD302 CD320 CD33 CD34 CD36 CD37 CD38 CD3D CD3E CD3G CD4 CD40 CD44 CD44-DT CD46 CD46P1 CD47 CD48 CD5
CD52 CD53 CD55 CD58 CD59 CD6 CD63 CD63-AS1 CD68 CD69 CD7 CD70 CD72 CD74 CD79A CD79B CD80 CD81 CD81-AS1 CD82 CD83 CD83P1 CD84 CD86 CD8A
CD8B2 CD9 CD93 CD96 CD99 CD99L2 CD99P1 CDA CDADC1 CDAN1 CDC123 CDC14A CDC14B CDC16 CDC20 CDC20-DT CDC20B CDC20P1 CDC23 CDC25A CDC25B CDC25C CDC26 CDC27 CDC34
CDC37 CDC37L1 CDC37L1-DT CDC40 CDC42 CDC42BPA CDC42BPB CDC42BPG CDC42EP1 CDC42EP2 CDC42EP3 CDC42EP4 CDC42EP5 CDC42P1 CDC42SE1 CDC42SE2 CDC45 CDC50A CDC50B CDC5L CDC6 CDC7 CDC73 CDCA2 CDCA3
CDCA4 CDCA4P1 CDCA4P3 CDCA5 CDCA7 CDCA7L CDCA7P1 CDCA8 CDCP1 CDCP2 CDH1 CDH10 CDH11 CDH12 CDH13 CDH13-AS2 CDH15 CDH16 CDH17 CDH18 CDH18-AS1 CDH19 CDH2 CDH2-AS1 CDH20
CDH22 CDH23 CDH23-AS1 CDH24 CDH26 CDH3 CDH3-AS1 CDH4 CDH4-AS1 CDH4-AS2 CDH5 CDH6 CDH7 CDH8 CDHR1 CDHR2 CDHR3 CDHR4 CDHR5 CDIN1 CDIP1 CDIPT CDIPTOSP CDK1 CDK10
CDK11A CDK11B CDK12 CDK13 CDK14 CDK15 CDK16 CDK17 CDK18 CDK19 CDK2 CDK20 CDK2AP1 CDK2AP2 CDK3 CDK4 CDK5 CDK5R1 CDK5R2 CDK5RAP1 CDK5RAP2 CDK5RAP3 CDK6 CDK6-AS1 CDK7
CDK8 CDK9 CDKAL1 CDKL1 CDKL2 CDKL3 CDKL4 CDKL5 CDKN1A CDKN1B CDKN1C CDKN2A CDKN2AIP CDKN2B CDKN2B-AS1 CDKN2C CDKN2D CDKN3 CDNF CDO1 CDON CDONP1 CDPF1 CDR2 CDR2-DT
CDR2L CDRT15P3 CDRT4 CDS1 CDS2 CDSN CDT1 CDV3 CDX1 CDX2 CDYL CDYL-AS1 CDYL2 CEACAM1 CEACAM16-AS1 CEACAM19 CEACAM20 CEACAM21 CEACAM3 CEACAM4 CEACAM5 CEACAM6 CEACAM7 CEBPA CEBPA-DT
CEBPB CEBPB-AS1 CEBPD CEBPE CEBPG CEBPZ CEBPZOS CECR2 CECR3 CEDORA CEL CELA1 CELA2A CELA2B CELA3A CELA3B CELF1 CELF2 CELF2-AS2 CELF3 CELF4 CELF5 CELF6 CELP CELSR1
CELSR2 CELSR3 CEMIP CEMIP2 CEMP1 CENATAC CEND1 CENPA CENPB CENPBD1P CENPC CENPCP1 CENPE CENPF CENPH CENPI CENPK CENPL CENPM CENPN CENPO CENPP CENPQ CENPS CENPS-CORT
CENPT CENPU CENPV CENPVL3 CENPW CENPX CEP104 CEP112 CEP120 CEP126 CEP128 CEP131 CEP135 CEP15 CEP152 CEP162 CEP164 CEP164P1 CEP170 CEP170B CEP19 CEP192 CEP192P1 CEP20 CEP250
CEP290 CEP295 CEP295NL CEP350 CEP41 CEP43 CEP44 CEP55 CEP57 CEP57L1 CEP63 CEP68 CEP70 CEP72 CEP76 CEP78 CEP83 CEP83-DT CEP85 CEP85L CEP89 CEP95 CEP97 CEPT1 CERCAM
CERK CERKL CEROX1 CERS1 CERS2 CERS3 CERS4 CERS5 CERS6 CERS6-AS1 CERT1 CES1 CES2 CES3 CES4A CES5A CETN1 CETN2 CETN3 CETN3-AS1 CETP CFAP100 CFAP100-DT CFAP107 CFAP119
CFAP141 CFAP144 CFAP144P1 CFAP157 CFAP161 CFAP184 CFAP184-OT1 CFAP20 CFAP206 CFAP20DC CFAP20DC-AS1 CFAP210 CFAP221 CFAP251 CFAP263 CFAP276 CFAP298 CFAP298-TCP10L CFAP299 CFAP300 CFAP36 CFAP410 CFAP418 CFAP418-AS1 CFAP43
CFAP44 CFAP44-AS1 CFAP45 CFAP46 CFAP47 CFAP52 CFAP53 CFAP54 CFAP57 CFAP58 CFAP58-DT CFAP61 CFAP65 CFAP65-AS1 CFAP68 CFAP69 CFAP69P1 CFAP70 CFAP73 CFAP74 CFAP77 CFAP90 CFAP91 CFAP92 CFAP95
CFAP95-DT CFAP96 CFAP97 CFAP97D2 CFAP99 CFB CFD CFDP1 CFH CFI CFL1 CFL1P1 CFL2 CFLAR CFLAR-AS1 CFP CFTR CGAS CGB1 CGB2 CGB7 CGGBP1 CGN CGNL1 CGREF1
CGRRF1 CH25H CHAC1 CHAC2 CHAD CHADL CHAF1A CHAF1B CHAMP1 CHAT CHCHD1 CHCHD10 CHCHD2 CHCHD2P1 CHCHD2P11 CHCHD2P5 CHCHD3 CHCHD4 CHCHD4P5 CHCHD5 CHCHD6 CHCHD7 CHCT1 CHD1 CHD1L
CHD2 CHD3 CHD4 CHD5 CHD6 CHD7 CHD8 CHD9 CHD9NB CHDH CHEK1 CHEK2 CHEK2P2 CHERP CHFR CHGA CHGB CHI3L1 CHI3L2 CHIA CHIC1 CHIC2 CHID1 CHILL1 CHIT1
CHKA CHKB CHKB-CPT1B CHKB-DT CHL1 CHLSN CHM CHML CHMP1A CHMP1AP1 CHMP1B CHMP1B2P CHMP2A CHMP2B CHMP3 CHMP3-AS1 CHMP4A CHMP4B CHMP4C CHMP5 CHMP6 CHMP7 CHN1 CHN2 CHODL
CHORDC1 CHP1 CHP1P3 CHP2 CHPF CHPF2 CHPT1 CHRAC1 CHRD CHRDL1 CHRDL2 CHRM1 CHRM1-AS1 CHRM2 CHRM3 CHRM3-AS1 CHRM3-AS2 CHRM4 CHRNA1 CHRNA2 CHRNA3 CHRNA4 CHRNA5 CHRNA6 CHRNA7
CHRNA9 CHRNB1 CHRNB2 CHRNB4 CHRND CHRNE CHRNG CHROMR CHST1 CHST10 CHST11 CHST12 CHST13 CHST14 CHST15 CHST2 CHST3 CHST4 CHST5 CHST6 CHST7 CHST8 CHST9 CHSY1 CHSY3
CHTF18 CHTF8 CHTOP CHUK CHURC1 CHURC1-FNTB CIAO1 CIAO2A CIAO2B CIAO3 CIAPIN1 CIART CIB1 CIB2 CIB3 CIB4 CIBAR1 CIBAR1-DT CIBAR1P2 CIC CIDEA CIDEB CIDEC CIDECP1 CIITA
CILK1 CILP CILP2 CIMAP1B CIMAP1C CIMAP1D CIMAP2 CIMAP3 CIMIP1 CIMIP2A CIMIP2B CIMIP2C CIMIP5 CIMIP6 CINP CIP2A CIPC CIR1P3 CIRBP CIRBP-AS1 CIROZ CIRSR CISD1 CISD2 CISD3
CISH CISTR CIT CITED1 CITED2 CITED4 CIZ1 CKAP2 CKAP2-DT CKAP2L CKAP4 CKAP5 CKB CKLF CKLF-CMTM1 CKM CKMT1B CKMT2 CKMT2-AS1 CKS1B CKS2 CLASP1 CLASP2 CLASRP CLBA1
CLCA1 CLCA2 CLCA4-AS1 CLCC1 CLCF1 CLCN1 CLCN2 CLCN3 CLCN4 CLCN5 CLCN6 CLCN7 CLCNKA CLCNKB CLDN1 CLDN10 CLDN10-AS1 CLDN11 CLDN12 CLDN14 CLDN14-AS1 CLDN15 CLDN16 CLDN18 CLDN19
CLDN2 CLDN22 CLDN23 CLDN3 CLDN4 CLDN5 CLDN6 CLDN7 CLDN8 CLDN9 CLDND1 CLDND1-AS1 CLDND2 CLEC11A CLEC12A CLEC12B CLEC16A CLEC17A CLEC18C CLEC1A CLEC20A CLEC2A CLEC2B CLEC2D CLEC2L
CLEC3A CLEC3B CLEC4A CLEC4C CLEC4D CLEC4E CLEC4F CLEC4G CLEC4OP CLEC5A CLEC7A CLECL1P CLGN CLHC1 CLIC1 CLIC2 CLIC3 CLIC4 CLIC5 CLINT1 CLIP1 CLIP2 CLIP3 CLIP4 CLK1
CLK2 CLK3 CLK4 CLLU1 CLMAT3 CLMB CLMN CLMP CLN3 CLN5 CLN6 CLN8 CLN8-AS1 CLNK CLNS1A CLOCK CLP1 CLPB CLPP CLPS CLPSL1 CLPSL2 CLPTM1 CLPTM1L CLPX
CLRN3 CLSPN CLSTN1 CLSTN2 CLSTN3 CLTA CLTB CLTC CLTCL1 CLU CLUH CLUHP3 CLUL1 CLVS1 CLVS2 CLXN CLYBL CMAHP CMARR CMAS CMBL CMC1 CMC2 CMC4 CMIP
CMKLR1 CMKLR2 CMPK1 CMPK1P2 CMPK2 CMTM1 CMTM2 CMTM3 CMTM4 CMTM5 CMTM6 CMTM7 CMTM8 CMTR1 CMTR2 CMYA5 CNBD1 CNBD2 CNBP CNDP1 CNDP2 CNEP1R1 CNFN CNGA1 CNGA3
CNGA4 CNGB1 CNIH1 CNIH2 CNIH3 CNIH3-AS2 CNIH4 CNKSR1 CNKSR2 CNKSR3 CNMD CNN1 CNN2 CNN2P12 CNN2P6 CNN3 CNNM1 CNNM2 CNNM3 CNNM4 CNOT1 CNOT10 CNOT11 CNOT12 CNOT2
CNOT3 CNOT4 CNOT6 CNOT6L CNOT7 CNOT8 CNOT9 CNP CNPPD1 CNPY1 CNPY2 CNPY3 CNPY4 CNR1 CNR2 CNRIP1 CNST CNTD1 CNTFR CNTFR-AS1 CNTLN CNTN1 CNTN2 CNTN3 CNTN4
CNTN4-AS2 CNTN5 CNTNAP1 CNTNAP2 CNTNAP3 CNTNAP3B CNTNAP3C CNTNAP4 CNTNAP5 CNTNAP5-DT CNTRL CNTROB COA1 COA3 COA4 COA5 COA6 COA6-AS1 COA7 COA8 COASY COBL COBLL1 COCH COCH-AS1
COG1 COG2 COG3 COG4 COG5 COG6 COG7 COG8 COIL COL11A1 COL11A2 COL12A1 COL13A1 COL14A1 COL15A1 COL16A1 COL17A1 COL18A1 COL18A1-AS2 COL19A1 COL1A1 COL1A2 COL20A1 COL21A1 COL22A1
COL23A1 COL24A1 COL25A1 COL25A1-DT COL26A1 COL27A1 COL28A1 COL2A1 COL3A1 COL4A1 COL4A2 COL4A2-AS1 COL4A2-AS2 COL4A3 COL4A4 COL4A5 COL4A6 COL5A1 COL5A3 COL6A1 COL6A2 COL6A3 COL6A4P1 COL6A5 COL7A1
COL8A1 COL8A2 COL9A1 COL9A2 COL9A3 COLCA1 COLEC11 COLEC12 COLGALT1 COLGALT2 COLQ COMMD1 COMMD10 COMMD2 COMMD3 COMMD3-BMI1 COMMD4 COMMD5 COMMD6 COMMD6P1 COMMD7 COMMD8 COMMD9 COMP COMT
COMTD1 COP1 COPA COPB1 COPB2 COPB2-DT COPE COPG1 COPG2 COPRS COPS2 COPS3 COPS4 COPS5 COPS5P2 COPS6 COPS7A COPS7B COPS8 COPS8-DT COPS8P3 COPS9 COPZ1 COPZ2 COQ10A
COQ10B COQ2 COQ3 COQ4 COQ5 COQ6 COQ7 COQ7-DT COQ8A COQ8B COQ9 CORIN CORIN-AS1 CORO1A CORO1B CORO1C CORO2A CORO2B CORO6 CORO7 CORO7-PAM16 COSMOC COTL1 COX10 COX10-DT
COX11 COX14 COX15 COX16 COX17 COX18 COX19 COX20 COX4I1 COX4I2 COX5A COX5B COX5BP2 COX6A1 COX6A1P4 COX6A2 COX6B1 COX6B1P6 COX6B2 COX6C COX6CP12 COX6CP13 COX6CP15 COX6CP18 COX6CP5
COX6CP7 COX7A1 COX7A2 COX7A2L COX7B COX7C COX7CP3 COX7CP4 COX8A COX8C COX8CP1 COXFA4 COXFA4L2 COXFA4L3 CP CPA1 CPA2 CPA4 CPA5 CPA6 CPAMD8 CPAP CPB1 CPB2 CPB2-AS1
CPD CPE CPEB1 CPEB1-AS1 CPEB2 CPEB2-DT CPEB3 CPEB4 CPED1 CPLANE1 CPLANE2 CPLX1 CPLX2 CPLX3 CPM CPN1 CPN2 CPNE1 CPNE2 CPNE3 CPNE4 CPNE5 CPNE6 CPNE7 CPNE8
CPNE9 CPOX CPPED1 CPQ CPS1 CPSF1 CPSF1P1 CPSF2 CPSF3 CPSF4 CPSF4L CPSF6 CPSF6P1 CPSF7 CPT1A CPT1B CPT1C CPT2 CPTP CPVL CPVL-AS2 CPXM1 CPXM2 CPZ CR1
CR1L CR2 CR392039.4 CR559946.1 CR559946.2 CR786580.1 CR936218.2 CRABP1 CRABP2 CRACD CRACDL CRACR2A CRACR2B CRADD CRADD-AS1 CRAMP1 CRAT CRAT37 CRB1 CRB2 CRB3 CRB3P1 CRBN CRCP CRCT1
CREB1 CREB3 CREB3L1 CREB3L2 CREB3L2-AS1 CREB3L3 CREB3L4 CREB5 CREBBP CREBL2 CREBRF CREBZF CREG1 CREG2 CRELD1 CRELD2 CREM CRHR1 CRHR2 CRIM1 CRIM1-DT CRIP1 CRIP1P1 CRIP2 CRIP3
CRIPT CRIPTO CRISP2 CRISPLD1 CRISPLD2 CRK CRKL CRLF1 CRLF2 CRLF3 CRLS1 CRMP1 CRNKL1 CROCC CROCC2 CROCCP2 CROCCP3 CROT CRP CRPPA CRPPA-AS1 CRTAC1 CRTAM CRTAP CRTC1
CRTC2 CRTC3 CRTC3-AS1 CRX CRY1 CRY2 CRYAB CRYBA1 CRYBA2 CRYBB1 CRYBB2 CRYBB2P1 CRYBB3 CRYBG1 CRYBG2 CRYBG3 CRYGD CRYGEP CRYGGP CRYGN CRYGS CRYL1 CRYM CRYZ CRYZL1
CRYZL2P CRYZL2P-SEC16B CS CSAD CSAG1 CSAG4 CSDC2 CSDE1 CSE1L CSE1L-DT CSF1 CSF1R CSF2 CSF2RA CSF2RB CSF2RBP1 CSF3 CSF3R CSGALNACT1 CSGALNACT1-AS1 CSGALNACT2 CSGALNACT2-DT CSH1 CSH2 CSHL1
CSK CSKMT CSMD1 CSMD2 CSMD2-AS1 CSMD3 CSNK1A1 CSNK1A1L CSNK1D CSNK1E CSNK1G1 CSNK1G2 CSNK1G2-AS1 CSNK1G3 CSNK2A1 CSNK2A2 CSNK2A3 CSNK2B CSPG4 CSPG4P13 CSPG5 CSPP1 CSRNP1 CSRNP2 CSRNP3
CSRP1 CSRP1-AS1 CSRP2 CST1 CST12P CST13P CST2 CST3 CST5 CST6 CST7 CST9 CST9L CST9LP2 CSTA CSTB CSTBP1 CSTF1 CSTF2 CSTF2T CSTF3 CSTF3-DT CSTL1 CSTP2 CSTPP1
CT45A1 CT45A10 CT55 CT62 CT66 CT69 CT70 CT75 CT83 CTAGE1 CTAGE10P CTAGE11P CTAGE12P CTAGE13P CTAGE14P CTAGE16P CTB-30L5.1 CTBP1 CTBP1-AS CTBP1-DT CTBP2 CTBS CTC1 CTCF CTCFL
CTDNEP1 CTDP1 CTDP1-DT CTDSP1 CTDSP2 CTDSPL CTDSPL2 CTF1 CTF2P CTH CTHRC1 CTIF CTLA4 CTNNA1 CTNNA1-AS1 CTNNA2 CTNNA3 CTNNAL1 CTNNB1 CTNNBIP1 CTNNBIP1-AS1 CTNNBL1 CTNND1 CTNND2 CTNS
CTPS1 CTPS2 CTR9 CTRB1 CTRB2 CTRL CTSA CTSB CTSBP1 CTSC CTSD CTSE CTSF CTSG CTSH CTSK CTSL CTSL3P CTSO CTSS CTSV CTSW CTSZ CTTN CTTNBP2
CTTNBP2NL CTU1 CTU2 CTXN1 CTXN2 CTXN3 CTXND1 CU104787.1 CUBNP3 CUEDC1 CUEDC2 CUL1 CUL2 CUL3 CUL4A CUL4B CUL5 CUL7 CUL9 CUTA CUTALP CUTC CUX1 CUX2 CUZD1
CWC15 CWC22 CWC25 CWC27 CWF19L1 CWF19L2 CWH43 CX3CR1 CXADR CXCL1 CXCL10 CXCL12 CXCL13 CXCL14 CXCL16 CXCL17 CXCL2 CXCL3 CXCL5 CXCL6 CXCL8 CXCR1 CXCR2 CXCR3 CXCR4
CXCR5 CXCR6 CXorf38 CXorf58 CXorf65 CXorf66 CXXC1 CXXC1P1 CXXC4 CXXC4-AS1 CXXC5 CXXC5-AS1 CYB561 CYB561A3 CYB561D1 CYB561D2 CYB5A CYB5B CYB5D1 CYB5D2 CYB5R1 CYB5R2 CYB5R3 CYB5R4 CYB5R5
CYBA CYBB CYBC1 CYBRD1 CYC1 CYCS CYCSP3 CYCSP5 CYCSP55 CYCSP56 CYFIP1 CYFIP2 CYGB CYKILR CYLC1 CYLD CYLD-AS1 CYMP CYMP-AS1 CYP11A1 CYP11B1 CYP11B2 CYP17A1 CYP17A1-AS1 CYP19A1
CYP1A1 CYP1B1 CYP1B1-AS1 CYP20A1 CYP24A1 CYP26A1 CYP26B1 CYP27A1 CYP27B1 CYP27C1 CYP2A7 CYP2A7P1 CYP2AB1P CYP2B6 CYP2C18 CYP2C56P CYP2C9 CYP2D8P CYP2E1 CYP2F1 CYP2G1P CYP2J2 CYP2R1 CYP2S1 CYP2T1P
CYP2U1 CYP2U1-AS1 CYP2W1 CYP39A1 CYP3A4 CYP3A43 CYP3A5 CYP46A1 CYP4A11 CYP4A22 CYP4A27P CYP4B1 CYP4F11 CYP4F12 CYP4F2 CYP4F22 CYP4F3 CYP4F32P CYP4F33P CYP4F36P CYP4F8 CYP4V2 CYP4X1 CYP4Z1 CYP51A1
CYP51A1-AS1 CYP7B1 CYREN CYRIA CYRIB CYS1 CYSLTR1 CYSRT1 CYSTM1 CYTH1 CYTH1P1 CYTH2 CYTH3 CYTH4 CYTIP CYTL1 CYTOR CYYR1 CYYR1-AS1 CZIB CZIB-DT D2HGDH DAAM1 DAAM2 DAAM2-AS1
DAB1 DAB1-AS1 DAB2 DAB2IP DACH1 DACH2 DACT1 DACT2 DACT3 DACT3-AS1 DAD1 DAG1 DAGLA DAGLB DALRD3 DANCR DAND5 DANT2 DAO DAP DAP-DT DAP3 DAPK1 DAPK2 DAPK3
DAPL1 DAPP1 DARS1 DARS1-AS1 DARS2 DAW1 DAXX DAZAP1 DAZAP2 DAZL DBF4 DBF4B DBF4P3 DBH DBH-AS1 DBI DBIL5P DBIL5P2 DBN1 DBNDD1 DBNDD2 DBNL DBP DBR1 DBT
DBX2 DCAF1 DCAF10 DCAF11 DCAF12 DCAF12L2 DCAF13 DCAF15 DCAF16 DCAF17 DCAF4 DCAF4L2 DCAF5 DCAF6 DCAF7 DCAF8 DCAF8-DT DCAF8L1 DCAKD DCANP1 DCBLD1 DCBLD2 DCC DCDC1 DCDC2
DCDC2B DCDC2C DCHS1 DCHS2 DCK DCLK1 DCLK2 DCLK3 DCLRE1A DCLRE1B DCLRE1C DCN DCP1A DCP1B DCP2 DCPH1 DCPS DCST1 DCST1-AS1 DCST2 DCSTAMP DCT DCTD DCTN1 DCTN1-AS1
DCTN2 DCTN3 DCTN4 DCTN5 DCTN6 DCTN6-DT DCTPP1 DCUN1D1 DCUN1D2 DCUN1D3 DCUN1D4 DCUN1D5 DCX DCXR DCXR-DT DDA1 DDAH1 DDAH2 DDB1 DDB2 DDC DDC-AS1 DDERMMAL DDHD1 DDHD1-DT
DDHD2 DDI2 DDIAS DDIT3 DDIT4 DDIT4-AS1 DDIT4L DDIT4L-AS1 DDN DDN-AS1 DDO DDOST DDR1 DDR2 DDRGK1 DDX1 DDX10 DDX10P2 DDX11 DDX11-AS1 DDX11L10 DDX11L17 DDX11L2 DDX11L5 DDX17
DDX18 DDX18P3 DDX19A DDX19A-DT DDX19B DDX20 DDX20P1 DDX21 DDX23 DDX24 DDX25 DDX27 DDX28 DDX31 DDX39A DDX39B DDX39B-AS1 DDX3P2 DDX3X DDX3Y DDX4 DDX41 DDX42 DDX43 DDX46
DDX47 DDX49 DDX5 DDX50 DDX51 DDX52 DDX53 DDX54 DDX55 DDX56 DDX59 DDX59-AS1 DDX6 DDX60 DDX60L DEAF1 DECR1 DECR2 DEDD DEDD2 DEF6 DEF8 DEFA5 DEFA6 DEFA8P
DEFA9P DEFB1 DEFB116 DEFB121 DEFB122 DEFB123 DEFB124 DEFB129 DEFB130D DEFB132 DEFB135 DEGS1 DEGS2 DEK DELE1 DELEC1 DEMA1 DENND10 DENND11 DENND1A DENND1B DENND1C DENND2A DENND2B DENND2C
DENND2D DENND3 DENND3-AS1 DENND4A DENND4B DENND4C DENND5A DENND5B DENND5B-AS1 DENND6A DENND6A-DT DENND6B DENR DENRP4 DEPDC1 DEPDC1-AS1 DEPDC1B DEPDC4 DEPDC5 DEPDC7 DEPP1 DEPTOR DERA DERL1 DERL2
DERL3 DES DESI1 DESI2 DET1 DEUP1 DEXI DFFA DFFB DFFBP1 DGAT1 DGAT2 DGAT2-DT DGAT2L7P DGCR11 DGCR2 DGCR5-1 DGCR6L DGCR8 DGKA DGKB DGKD DGKE DGKG DGKH
DGKI DGKK DGKQ DGKZ DGLUCY DGUOK DGUOK-AS1 DHCR24 DHCR7 DHCR7-DT DHDDS DHDH DHFR DHFR2 DHH-AS1 DHODH DHPS DHRS1 DHRS11 DHRS12 DHRS13 DHRS2 DHRS3 DHRS4 DHRS4-AS1
DHRS4L1 DHRS4L2 DHRS7 DHRS7B DHRS7C DHRS9 DHTKD1 DHX15 DHX16 DHX29 DHX30 DHX32 DHX33 DHX34 DHX35 DHX36 DHX37 DHX38 DHX40 DHX57 DHX58 DHX8 DHX9 DIABLO DIAPH1
DIAPH1-AS1 DIAPH2 DIAPH2-AS1 DIAPH3 DICER1 DICER1-AS1 DIDO1 DIMT1 DIMT1P1 DIO1 DIO2 DIO2-AS1 DIO3 DIO3OS DIP2A DIP2A-IT1 DIP2B DIP2C DIP2C-AS1 DIP2C-AS2 DIPK1A DIPK1B DIPK1C DIPK2A DIPK2B
DIRAS1 DIRAS2 DIRAS3 DIRC3 DIS3 DIS3L DIS3L-AS1 DIS3L2 DIS3L2P1 DISC1 DISP1 DISP2 DISP3 DIXDC1 DKC1 DKFZP434A062 DKK1 DKK2 DKK3 DKK4 DKKL1 DLAT DLC1 DLD DLEC1
DLEC1P1 DLEU1-AS1 DLEU2 DLEU7-AS1 DLG1 DLG1-AS1 DLG2 DLG3 DLG3-AS1 DLG4 DLG5 DLGAP1 DLGAP1-AS5 DLGAP1-AS6 DLGAP2 DLGAP2-AS1 DLGAP3 DLGAP4 DLGAP4-AS1 DLGAP5 DLK1 DLK2 DLL1 DLL3 DLL4
DLST DLX1 DLX2 DLX2-DT DLX3 DLX4 DLX5 DLX6 DMAC1 DMAC2 DMAC2L DMAP1 DMBT1L1 DMBX1 DMC1 DMD DMGDH DMKN DMPK DMRT1 DMRT2 DMRT3 DMRTA1 DMRTA2 DMRTB1
DMRTC2 DMTF1 DMTF1-AS1 DMTN DMWD DMXL1 DMXL2 DNA2 DNAAF1 DNAAF10 DNAAF11 DNAAF19 DNAAF2 DNAAF3 DNAAF3-AS1 DNAAF4 DNAAF4-CCPG1 DNAAF5 DNAAF6 DNAAF8 DNAAF9 DNAH1 DNAH10 DNAH11 DNAH12
DNAH14 DNAH17 DNAH2 DNAH3 DNAH5 DNAH6 DNAH7 DNAH8 DNAH9 DNAI1 DNAI2 DNAI3 DNAI4 DNAI7 DNAJA1 DNAJA2 DNAJA2-DT DNAJA3 DNAJA4 DNAJA4-DT DNAJB1 DNAJB11 DNAJB12 DNAJB13 DNAJB14
DNAJB2 DNAJB4 DNAJB5 DNAJB5-DT DNAJB5P1 DNAJB6 DNAJB6P5 DNAJB7 DNAJB8 DNAJB8-AS1 DNAJB9 DNAJC1 DNAJC10 DNAJC11 DNAJC12 DNAJC13 DNAJC14 DNAJC16 DNAJC17 DNAJC18 DNAJC19 DNAJC2 DNAJC21 DNAJC22 DNAJC24
DNAJC25 DNAJC25-GNG10 DNAJC27 DNAJC27-AS1 DNAJC28 DNAJC3 DNAJC3-DT DNAJC30 DNAJC4 DNAJC5 DNAJC5B DNAJC5G DNAJC6 DNAJC7 DNAJC8 DNAJC9 DNAJC9-AS1 DNAL1 DNAL4 DNALI1 DNASE1 DNASE1L1 DNASE1L2 DNASE1L3 DNASE2
DNER DNHD1 DNLZ DNM1 DNM1L DNM1P33 DNM1P46 DNM1P47 DNM1P49 DNM2 DNM3 DNM3-IT1 DNMBP DNMBP-AS1 DNMT1 DNMT3A DNMT3B DNMT3L DNPEP DNPEP-AS1 DNPH1 DNTTIP1 DNTTIP2 DOC2A DOC2B
DOCK1 DOCK10 DOCK11 DOCK11P1 DOCK2 DOCK3 DOCK4 DOCK5 DOCK6 DOCK7 DOCK7-DT DOCK8 DOCK9 DOHH DOK1 DOK2 DOK3 DOK4 DOK5 DOK6 DOK7 DOLK DOLPP1 DONSON DOP1A
DOP1B DORIP1 DOT1L DOT1L-AS1 DPAGT1 DPCD DPEP1 DPEP2 DPEP2NB DPEP3 DPF1 DPF2 DPF3 DPH1 DPH2 DPH3 DPH3P2 DPH5 DPH5-DT DPH6 DPH6-DT DPH7 DPM1 DPM2 DPM3
DPP10 DPP10-AS1 DPP10-AS3 DPP3 DPP3P2 DPP4 DPP6 DPP7 DPP8 DPP9 DPP9-AS1 DPPA2 DPPA3 DPPA3P6 DPPA3P8 DPPA4 DPPA4P2 DPPA5 DPRXP3 DPRXP4 DPT DPY19L1 DPY19L2 DPY19L2P1 DPY19L2P2
DPY19L2P3 DPY19L2P4 DPY19L2P5 DPY19L3 DPY19L3-DT DPY19L4 DPY30 DPYD DPYD-AS2 DPYS DPYSL2 DPYSL3 DPYSL4 DPYSL5 DQX1 DR1 DRAM1 DRAM2 DRAP1 DRAXIN DRC1 DRC10 DRC11 DRC11L DRC12
DRC2 DRC3 DRC4 DRC5 DRC7 DRC8 DRC9 DRD1 DRD2 DRD3 DRD4 DRD5 DRG1 DRG2 DRGX DRICH1 DROSHA DRP2 DSC1 DSC2 DSC3 DSCAM DSCAM-AS1 DSCAML1 DSCC1
DSCR10 DSCR4 DSCR8 DSCR9 DSE DSEL DSEL-AS1 DSG1-AS1 DSG2 DSG2-AS1 DSG3 DSG4 DSN1 DSP DSP-AS1 DST DSTN DSTNP2 DSTYK DTD1 DTD2 DTHD1 DTL DTNA DTNB
DTNBP1 DTWD1 DTWD2 DTX1 DTX2 DTX3 DTX3L DTX4 DTYMK DUBR DUOX1 DUOX2 DUOXA1 DUOXA2 DUS1L DUS2 DUS3L DUS4L DUSP1 DUSP10 DUSP11 DUSP13B DUSP14 DUSP15 DUSP16
DUSP18 DUSP19 DUSP2 DUSP21 DUSP22 DUSP23 DUSP26 DUSP28 DUSP3 DUSP4 DUSP5 DUSP6 DUSP7 DUSP8 DUSP9 DUT DUT-AS1 DUTP3 DUTP6 DUX4 DUX4L17 DUX4L18 DUX4L26 DUX4L32 DUX4L34
DUX4L35 DUX4L37 DUXA DUXAP11 DUXB DVL1 DVL2 DVL3 DXO DYDC1 DYDC2 DYM DYNAP DYNC1H1 DYNC1I1 DYNC1I2 DYNC1LI1 DYNC1LI2 DYNC1LI2-DT DYNC2H1 DYNC2I1 DYNC2I2 DYNC2LI1 DYNLL1 DYNLL1P6
DYNLL2 DYNLL2-DT DYNLRB1 DYNLRB2 DYNLT1 DYNLT2 DYNLT2B DYNLT3 DYNLT4 DYNLT5 DYRK1A DYRK1B DYRK2 DYRK3 DYRK3-AS1 DYRK4 DYSF DYTN DZANK1 DZIP1 DZIP1L DZIP3 E2F1 E2F2 E2F3
E2F3-IT1 E2F4 E2F5 E2F6 E2F7 E2F8 E4F1 EAF1 EAF2 EAPP EARS2 EBAG9 EBAG9P1 EBF1 EBF2 EBF3 EBF4 EBI3 EBLN1 EBLN3P EBNA1BP2 EBP EBPL ECD ECE1
ECE1-AS1 ECE2 ECEL1 ECEL1P2 ECH1 ECHDC1 ECHDC2 ECHDC3 ECHS1 ECI1 ECI1-AS1 ECI2 ECI2-DT ECM1 ECPAS ECRG4 ECSCR ECSIT ECT2 ECT2L EDA EDA2R EDAR EDARADD EDC3
EDC4 EDDM13 EDEM1 EDEM2 EDEM3 EDF1 EDIL3 EDIL3-DT EDN1 EDN2 EDN3 EDNRA EDNRB EDRF1 EDRF1-DT EEA1 EED EEF1A1 EEF1A1P23 EEF1A1P34 EEF1A1P36 EEF1A1P4 EEF1A1P45 EEF1A2 EEF1AKMT2
EEF1AKMT3 EEF1B2 EEF1B2P5 EEF1B2P6 EEF1B2P8 EEF1D EEF1DP2 EEF1DP5 EEF1DP7 EEF1E1 EEF1G EEF1GP3 EEF1GP7 EEF2 EEF2K EEF2KMT EEFSEC EEIG1 EEIG2 EEPD1 EFCAB10 EFCAB10-AS1 EFCAB11 EFCAB12 EFCAB13
EFCAB14 EFCAB14-AS1 EFCAB5 EFCAB6 EFCAB6-DT EFCAB7 EFCAB8 EFCC1 EFEMP1 EFEMP2 EFHB EFHC1 EFHC2 EFHD1 EFHD2 EFL1 EFNA1 EFNA2 EFNA3 EFNA4 EFNA4-EFNA3 EFNA5 EFNB1 EFNB2 EFNB3
EFR3A EFR3B EFS EFTUD2 EGF EGFL7 EGFL8 EGFLAM EGFLAM-AS1 EGFLAM-AS2 EGFLAM-AS4 EGFLAM-AS5 EGFR EGFR-AS1 EGLN1 EGLN2 EGLN3 EGOT EGR1 EGR2 EGR3 EGR4 EHBP1 EHBP1-AS1 EHBP1L1
EHD1 EHD2 EHD3 EHD4 EHF EHHADH EHHADH-AS1 EHMT1 EHMT2 EHMT2-AS1 EI24 EI24P1 EI24P6 EID1 EID2B EID3 EIF1 EIF1AD EIF1AX EIF1AY EIF1B EIF2A EIF2AK1 EIF2AK1P1 EIF2AK2
EIF2AK3 EIF2AK3-DT EIF2AK4 EIF2AP1 EIF2AP4 EIF2B1 EIF2B2 EIF2B3 EIF2B4 EIF2B5 EIF2D EIF2S1 EIF2S2 EIF2S3 EIF2S3B EIF3A EIF3B EIF3D EIF3E EIF3F EIF3FP3 EIF3G EIF3H EIF3I EIF3IP1
EIF3J EIF3J-DT EIF3K EIF3KP3 EIF3L EIF3M EIF4A1 EIF4A1P6 EIF4A2 EIF4A2P3 EIF4A2P4 EIF4A3 EIF4B EIF4BP8 EIF4E EIF4E1B EIF4E2 EIF4E3 EIF4EBP1 EIF4EBP2 EIF4EBP3 EIF4ENIF1 EIF4EP4 EIF4G1 EIF4G2
EIF4G3 EIF4H EIF5 EIF5A EIF5A2 EIF5B EIF6 EIPR1 ELAC1 ELAC2 ELANE ELAPOR1 ELAPOR2 ELAVL1 ELAVL2 ELAVL3 ELAVL4 ELF1 ELF2 ELF3 ELF4 ELF5 ELFN1 ELFN1-AS1 ELFN2
ELK1 ELK3 ELK4 ELL ELL2 ELL2P2 ELL3 ELMO1 ELMO1-AS1 ELMO2 ELMO2P1 ELMO3 ELMOD1 ELMOD2 ELMOD3 ELN ELN-AS1 ELOA ELOA-AS1 ELOA2 ELOA3D ELOAP1 ELOB ELOBP2 ELOBP4
ELOC ELOCP22 ELOCP24 ELOF1 ELOVL1 ELOVL2 ELOVL2-AS1 ELOVL3 ELOVL4 ELOVL5 ELOVL6 ELOVL7 ELP1 ELP2 ELP3 ELP4 ELP4-AS1 ELP5 ELP6 ELSPBP1 EMB EMBP1 EMC1 EMC1-AS1 EMC10
EMC2 EMC3 EMC4 EMC6 EMC7 EMC8 EMC9 EMCN EMD EME1 EME2 EMG1 EMG1-1 EMID1 EMILIN1 EMILIN2 EMILIN3 EML1 EML2 EML2-AS1 EML3 EML4 EML4-AS1 EML5 EML6
EMP1 EMP2 EMP3 EMSY EMSY-DT EMX1 EMX2 EMX2OS EN1 EN2 EN2-DT ENAH ENAM ENC1 ENDOD1 ENDOG ENDOU ENDOV ENG ENGASE ENHO ENKD1 ENKUR ENO1 ENO1-AS1
ENO1P1 ENO1P3 ENO2 ENO3 ENO4 ENOPH1 ENOSF1 ENOX1 ENOX2 ENPP1 ENPP2 ENPP3 ENPP4 ENPP5 ENPP6 ENPP7 ENPP7P10 ENPP7P14 ENPP7P2 ENSA ENSG00000004866 ENSG00000063587 ENSG00000064489 ENSG00000093100 ENSG00000100101
ENSG00000103200 ENSG00000103472 ENSG00000105694 ENSG00000105793 ENSG00000105889 ENSG00000106540 ENSG00000108516 ENSG00000111671 ENSG00000111780 ENSG00000111850 ENSG00000112541 ENSG00000115239 ENSG00000116957 ENSG00000118903 ENSG00000118976 ENSG00000118990 ENSG00000119812 ENSG00000120341 ENSG00000120709 ENSG00000122043 ENSG00000123009 ENSG00000123447 ENSG00000124224 ENSG00000124593 ENSG00000125514
ENSG00000125695 ENSG00000126861 ENSG00000128438 ENSG00000130201 ENSG00000130703 ENSG00000131152 ENSG00000132204 ENSG00000132832 ENSG00000133808 ENSG00000133961 ENSG00000136315 ENSG00000137843 ENSG00000139323 ENSG00000139656 ENSG00000140650 ENSG00000141028 ENSG00000141858 ENSG00000141979 ENSG00000142539 ENSG00000144455 ENSG00000144785 ENSG00000145075 ENSG00000145391 ENSG00000145979 ENSG00000146147
ENSG00000146521 ENSG00000148362 ENSG00000149557 ENSG00000150526 ENSG00000151067 ENSG00000151327 ENSG00000151611 ENSG00000152926 ENSG00000154874 ENSG00000155070 ENSG00000156273 ENSG00000157021 ENSG00000157306 ENSG00000158169 ENSG00000158747 ENSG00000159216 ENSG00000159239 ENSG00000159247 ENSG00000159712 ENSG00000162840 ENSG00000163156 ENSG00000163602 ENSG00000164053 ENSG00000164393 ENSG00000164616

Factor: MYC (MYC proto-oncogene, bHLH transcription factor)
